# intermembrane lipid transfer

Organism: Saccharomyces cerevisiae S288C
Source: Gene Ontology annotations
Aspect: biological process
Evidence codes: IBA biological aspect of ancestor; IDA direct assay; IEA electronic annotation

The transport of lipids between membranes in which a lipid molecule is transported through an aqueous phase from the outer leaflet of a donor membrane to the outer leaflet of an acceptor membrane. This process does not require metabolic energy and can be either spontaneous or mediated by lipid transfer proteins (LTPs).

Genes annotated directly (2):
- VPS13 (membrane morphogenesis protein VPS13): involved in, IDA PMID:30093493; IBA
- CSF1 (Csf1p): involved in, IDA PMID:35015055

Genes annotated directly: involved in, IEA (14):
PDR16, SEC14, BOI1, MMM1, CSR1, SVF1, SFH5, BOI2, MDM12, TCB3, ATG2, YDR222W, YKL091C, YLR225C

Complexes and other annotated entities (1):
- Phosphatidylinositol transporter complex: involved in, IEA

Further genes annotated to more specific terms (7):
- MDM35 (Mdm35p)
- OSH6 (oxysterol-binding protein OSH6)
- PSD2 (phosphatidylserine decarboxylase 2)
- OSH7 (oxysterol-binding protein related protein OSH7)
- UPS1 (Ups1p)
- PDR17 (phosphatidylinositol transporter)
- NPC2 (sterol transporter)

Identifier: GO:0120009
Parent terms: is a lipid transport; is a membrane organization
Child terms with annotated genes: intermembrane phospholipid transfer (7); intermembrane sphingolipid transfer (1)
